# Hypomagnesemia

Organism: Homo sapiens
Source: DisGeNET, all sources
Class: Disease or Syndrome

Score 0.3 or more (1):
ATP1A1

Score 0.1 to 0.3 (20):
- SLC12A3 (solute carrier family 12 member 3)
- CLDN16 (claudin 16)
- TRPM6 (transient receptor potential cation channel subfamily M member 6)
- FXYD2 (FXYD domain containing ion transport regulator 2)
- CLDN19 (claudin 19)
- EGF (epidermal growth factor)
- CNNM2 (cyclin and CBS domain divalent metal cation transport mediator 2)
- CASR (calcium sensing receptor)
- CLCNKB (chloride voltage-gated channel Kb)
- KCNJ10 (potassium inwardly rectifying channel subfamily J member 10)
- CACNA1S (calcium voltage-gated channel subunit alpha1 S)
- GABRA3 (gamma-aminobutyric acid type A receptor subunit alpha3)
- GNA11 (G protein subunit alpha 11)
- SLC12A1 (solute carrier family 12 member 1)
- TBCE (tubulin folding cofactor E)
- GCM2 (GCM transcription factor 2)
- FOXP3 (forkhead box P3)
- SARS2 (seryl-tRNA synthetase 2, mitochondrial)
- PLVAP (plasmalemma vesicle associated protein)
- KCNJ18 (potassium inwardly rectifying channel subfamily J member 18)

Score below 0.1, mostly text-mined (37):
HNF1B, EGFR, PTH, KRAS, ALB, ATP12A, ATP4A, KCNA1, SLC34A3, ABO, ADRA1A, ADRA2B, BRS3, CLCN5, CRP, EDNRA, GATA3, GPR42, GRIN1, KCND3, NUCB2, PCBD1, SLC34A1, SSTR4, HNF1A,
TYRP1, FGF23, CLDN10, LPAR2, TBPL1, CXCR6, CNNM4, TRPM7, ACKR3, CCNL2, CCNQ, PLF

UMLS: C0151723
